microRNA: gga-miR-12209-5p
Species: Gallus gallus
Database: miRDB v6.0
Method: targets predicted by MirTarget, scored from 50 to 100; a score above 80 is most likely real

Predicted targets, score 80 to 90 (81):
ZBTB24 HSF5 HOXD3 NMNAT1 PIGA NAALADL2 B3GALNT1 SRSF2 CERT1 CCDC186 LATS2 TAFA2 SLC25A24 RAB21 RC3H2 MOB2 NIM1K TRIM24 ASB5 ELOVL7 RGMB ABHD13 WDR1 ZCCHC6 DLC1
ZNF608 COL19A1 STAM KCND3 LOC107052143 NTAN1 YIPF5 TXNL4A FBLN5 CYFIP1 CRB1 ASPA NCBP2 INIP CXCL12 EPCAM SYPL1 LRP2 SLC30A4 LONRF3 UXS1 CPPED1 UEVLD KCNK9 TCF7L2
IGDCC3 DPP4 ETF1 UTRN FER HEXDC HMGCS1 UBE2W LRRTM1 DUT MON2 SLCO4C1 LUC7L3 FGF14 INO80 SUDS3 RNASEH1 NR4A2 VLDLR CDK6 CTH RBM46 PROSER1 RND3 PPM1B
DIO2 AZI2 HNRNPU KLHL42 ROCK2 KCNA6

Predicted targets, score 90 to 100 (36):
- LHX2 (LIM homeobox 2)
- CAPN7 (calpain 7)
- CRAT (carnitine O-acetyltransferase)
- BMPR1A (bone morphogenetic protein receptor type 1A)
- CSNK1A1 (casein kinase 1 alpha 1)
- MAN1A2 (mannosidase alpha class 1A member 2)
- ATG5 (autophagy related 5)
- TJP1 (tight junction protein 1)
- MAP3K9 (mitogen-activated protein kinase kinase kinase 9)
- PLCL1 (phospholipase C like 1)
- PIK3CD (phosphatidylinositol-4,5-bisphosphate 3-kinase catalytic subunit delta)
- RAB9A (RAB9A, member RAS oncogene family)
- SLMAP (sarcolemma associated protein)
- ZCCHC2 (zinc finger CCHC-type containing 2)
- DROSHA (drosha ribonuclease III)
- VGLL4 (vestigial like family member 4)
- TRA2A (transformer 2 alpha homolog)
- LOC101748254 (D-beta-hydroxybutyrate dehydrogenase, mitochondrial-like)
- STX2 (syntaxin 2)
- TERF1 (telomeric repeat binding factor 1)
- RAP2A (RAP2A, member of RAS oncogene family)
- ZFHX3 (zinc finger homeobox 3)
- RAB8B (RAB8B, member RAS oncogene family)
- C5orf24 (C5orf24 homolog)
- ERBB4 (erb-b2 receptor tyrosine kinase 4)
- MORC1 (MORC family CW-type zinc finger 1)
- BNC1 (basonuclin 1)
- PAN3 (poly(A) specific ribonuclease subunit PAN3)
- MTRFR (mitochondrial translation release factor in rescue)
- TMEM170B (transmembrane protein 170B)
- NPAS3 (neuronal PAS domain protein 3)
- ANKRD9L (ankyrin repeat domain 9 like)
- VKORC1L1 (vitamin K epoxide reductase complex subunit 1 like 1)
- SLC9A3 (solute carrier family 9 member A3)
- FXR1 (FMR1 autosomal homolog 1)
- MIER3 (MIER family member 3)

Transcript models since retired from RefSeq, score 80 or more (95):
XM_015298877, XM_015283742, XM_015278977, XM_015284806, XM_015293038, XM_015275156, XM_015278976, XM_015284306, XM_015293034, XM_015284307, XM_015282541, XM_015288705, XM_015298875, XM_015274166, XM_015285551, XM_004940521, XM_015293030, XM_015288555, XM_015283688, XM_015294299, XM_015288556, XM_015292118, XM_015278680, XM_015280248, XM_003641125,
XM_015287800, XM_015293020, XM_015285550, XM_015288349, XM_004949695, XM_015274162, XM_015288554, XM_015282543, XM_015275154, XM_015295845, XM_015293026, XM_015288956, XM_415853, XM_015278958, XM_015278744, XM_015291930, XM_015293037, XM_015278762, XM_015283741, XM_015293022, XM_015295846, XM_015293032, XM_015296211, XM_015288348, XM_015288548,
XM_015278750, XM_015298878, XM_015291385, XM_015287551, XM_015293019, XM_015291931, XM_015283686, XM_015293025, XM_015293036, XM_015293027, XM_015282182, XM_015293028, XM_015283993, XM_015278755, XM_004941447, XM_015274273, XM_015284730, XM_015293035, XM_015283689, XM_015278981, XM_015285306, XM_015282689, XM_429533, XM_015293033, XM_015279854,
XM_004938794, XM_015285474, XM_015298876, XM_015277581, XM_015272675, XM_015293018, XM_004944170, XM_015284308, XM_015281788, XM_015278979, XM_004946673, XM_004940450, XM_015278741, XM_004942018, XM_015282183, XM_015293039, XM_003641670, XM_015293023, XM_015291775, XM_004942764
